Transcription factor: EED (embryonic ectoderm development) (part 3 of 4)
Species: Homo sapiens
Database: TFLink, small- and large-scale evidence

Targets, continued:
MRPL14 MRPL15 MRPL16 MRPL17 MRPL18 MRPL19 MRPL20 MRPL21 MRPL22 MRPL24 MRPL27 MRPL3 MRPL30 MRPL32 MRPL33 MRPL34 MRPL36 MRPL37 MRPL38 MRPL39 MRPL4 MRPL40 MRPL41 MRPL42 MRPL43
MRPL44 MRPL45 MRPL46 MRPL47 MRPL48 MRPL49 MRPL51 MRPL52 MRPL53 MRPL54 MRPL55 MRPL57 MRPL58 MRPL9 MRPS10 MRPS11 MRPS12 MRPS14 MRPS15 MRPS16 MRPS17 MRPS18A MRPS18B MRPS18C MRPS2
MRPS21 MRPS22 MRPS23 MRPS24 MRPS25 MRPS26 MRPS27 MRPS28 MRPS30 MRPS31 MRPS33 MRPS34 MRPS35 MRPS5 MRPS6 MRPS7 MRPS9 MRRF MRS2 MRTFA MRTFB MRTO4 MS4A1 MS4A13 MS4A14
MS4A15 MS4A5 MS4A6A MS4A6E MS4A7 MSANTD2 MSANTD3 MSANTD4 MSC MSGN1 MSH2 MSH3 MSH4 MSH5 MSH6 MSI1 MSI2 MSL1 MSL2 MSL3 MSMO1 MSMP MSRA MSRB1 MSRB2
MSRB3 MSS51 MST1 MST1R MSTO1 MSX2 MT-ATP6 MT-ATP8 MT-CO1 MT-CO3 MT-ND1 MT-ND2 MT-ND3 MT-ND5 MT-ND6 MT1A MT1E MT1F MT1G MT1H MT1M MT1X MT2A MTA1 MTA2
MTA3 MTAP MTARC1 MTARC2 MTBP MTCH1 MTCH2 MTCL1 MTCL2 MTDH MTERF1 MTERF2 MTERF3 MTERF4 MTF1 MTF2 MTFMT MTFP1 MTFR1 MTFR1L MTFR2 MTG1 MTG2 MTHFD1 MTHFD1L
MTHFD2 MTHFD2L MTHFR MTHFS MTHFSD MTIF2 MTIF3 MTLN MTMR10 MTMR11 MTMR12 MTMR14 MTMR2 MTMR4 MTMR7 MTMR9 MTNAP1 MTO1 MTOR MTPN MTR MTRES1 MTREX MTRF1L MTRFR
MTRNR2L1 MTRR MTSS1 MTSS2 MTTP MTURN MTUS1 MTX1 MTX2 MTX3 MUC1 MUC12 MUC17 MUC3A MUC5AC MUC6 MUS81 MUTYH MVB12A MVB12B MVD MVK MVP MX1 MX2
MXD4 MXI1 MXRA7 MYADML2 MYB MYBBP1A MYBL1 MYBPC1 MYBPC2 MYBPH MYC MYCBP2 MYCBPAP MYCL MYD88 MYDGF MYEF2 MYEOV MYG1 MYH11 MYH9 MYL11 MYL12A MYL12B MYL3
MYL4 MYL5 MYL6 MYL6B MYL7 MYL9 MYLIP MYLK MYLK2 MYLK3 MYMX MYNN MYO10 MYO15A MYO15B MYO16 MYO18A MYO18B MYO19 MYO1A MYO1B MYO1C MYO1D MYO1E MYO1F
MYO1G MYO1H MYO3B MYO5A MYO5B MYO5C MYO6 MYO7A MYO9A MYO9B MYOCD MYOCOS MYOF MYOM1 MYOM2 MYOZ1 MYOZ3 MYPN MYPOP MYRF MYRIP MYT1 MZB1 MZF1 MZT1
MZT2A N4BP1 N4BP2 N4BP2L1 N4BP2L2 N4BP3 NAA15 NAA16 NAA20 NAA25 NAA30 NAA35 NAA38 NAA40 NAA50 NAA60 NAA80 NAAA NAALAD2 NAALADL1 NAB1 NAB2 NABP1 NABP2 NACA2
NACC1 NADK NADK2 NADSYN1 NAE1 NAF1 NAGA NAGK NAGLU NAGS NAIF1 NALCN NALF1 NALF2 NAMPT NANOS1 NANOS3 NANP NANS NAP1L1 NAP1L2 NAP1L4 NAP1L5 NAPA NAPEPLD
NAPG NAPRT NAPSA NARF NARS1 NARS2 NASP NAT10 NAT14 NAT16 NAT8 NAV1 NAV2 NAV3 NAXD NAXE NBAS NBDY NBEA NBEAL1 NBEAL2 NBL1 NBN NBPF1 NBPF11
NBPF15 NBPF19 NBPF3 NBPF9 NBR1 NCALD NCAM1 NCAM2 NCAPD2 NCAPD3 NCAPG NCAPG2 NCAPH NCAPH2 NCBP1 NCBP2 NCBP2AS2 NCBP3 NCCRP1 NCEH1 NCF2 NCF4 NCK1 NCK2 NCKAP1
NCKAP1L NCKAP5L NCKIPSD NCMAP NCOA1 NCOA2 NCOA3 NCOA4 NCOA5 NCOA6 NCOA7 NCOR1 NCOR2 NCR2 NCR3 NCR3LG1 NCSTN NDC80 NDE1 NDEL1 NDFIP1 NDFIP2 NDNF NDRG1 NDRG2
NDRG4 NDST1 NDST2 NDST3 NDUFA10 NDUFA11 NDUFA12 NDUFA13 NDUFA2 NDUFA5 NDUFA6 NDUFA7 NDUFA8 NDUFA9 NDUFAB1 NDUFAF1 NDUFAF2 NDUFAF3 NDUFAF4 NDUFAF5 NDUFAF6 NDUFAF7 NDUFAF8 NDUFB1 NDUFB10
NDUFB2 NDUFB3 NDUFB4 NDUFB5 NDUFB6 NDUFB7 NDUFB8 NDUFB9 NDUFC1 NDUFC2 NDUFC2-KCTD14 NDUFS1 NDUFS2 NDUFS3 NDUFS4 NDUFS5 NDUFS6 NDUFS7 NDUFV1 NDUFV2 NDUFV3 NEBL NECAB2 NECAB3 NECAP2
NECTIN1 NECTIN2 NECTIN3 NECTIN4 NEDD1 NEDD4 NEDD4L NEDD8 NEDD8-MDP1 NEDD9 NEFH NEFM NEGR1 NEIL1 NEIL2 NEIL3 NEK1 NEK10 NEK11 NEK2 NEK4 NEK5 NEK6 NEK7 NEK8
NEK9 NELFA NELFB NELFCD NELFE NELL1 NELL2 NEMF NEMP1 NEMP2 NENF NEO1 NES NET1 NETO1 NETO2 NEU1 NEU2 NEU4 NEURL1 NEURL2 NEURL3 NEURL4 NEUROD1 NEUROG1
NEUROG2 NEUROG3 NEXMIF NEXN NF1 NF2 NFASC NFAT5 NFATC1 NFATC2 NFATC2IP NFATC3 NFATC4 NFE2 NFE2L1 NFE2L2 NFE2L3 NFIA NFIB NFIC NFIL3 NFIX NFKB1 NFKB2 NFKBIA
NFKBIB NFKBID NFKBIE NFKBIL1 NFKBIZ NFRKB NFS1 NFU1 NFX1 NFXL1 NFYA NFYB NFYC NGB NGDN NGEF NGFR NGLY1 NGRN NHEJ1 NHERF1 NHLRC1 NHLRC2 NHLRC3 NHLRC4
NHP2 NHSL1 NHSL3 NIBAN1 NIBAN2 NIBAN3 NICN1 NICOL1 NID1 NID2 NIF3L1 NIFK NIM1K NIN NINJ1 NINJ2 NINL NIP7 NIPA1 NIPA2 NIPAL1 NIPAL2 NIPAL3 NIPAL4 NIPBL
NIPSNAP1 NIPSNAP2 NIPSNAP3A NIPSNAP3B NIT1 NKAIN1 NKAIN2 NKAIN3 NKAIN4 NKAP NKAPD1 NKAPL NKD1 NKG7 NKIRAS1 NKRF NKTR NKX2-1 NKX2-3 NKX2-6 NKX2-8 NKX3-1 NKX3-2 NKX6-1 NKX6-2
NLE1 NLGN1 NLGN2 NLK NLN NLRC3 NLRC5 NLRP11 NLRP12 NLRP14 NLRP3 NLRP4 NLRP5 NLRX1 NMB NMBR NMD3 NME1 NME2 NME3 NME4 NME6 NME7 NME9 NMI
NMNAT1 NMNAT3 NMRAL1 NMRK1 NMRK2 NMS NMT1 NMT2 NMU NMUR1 NMUR2 NNAT NNT NOA1 NOAZFP NOB1 NOC2L NOC3L NOCT NOD1 NOD2 NODAL NOG NOL10 NOL11
NOL12 NOL3 NOL4 NOL4L NOL6 NOL7 NOL8 NOL9 NOLC1 NOM1 NONO NOP10 NOP14 NOP16 NOP2 NOP53 NOP56 NOP58 NOPCHAP1 NOS1AP NOS3 NOSIP NOTCH1 NOTCH2NLA NOTCH3
NOTCH4 NOTO NOTUM NOVA1 NOX5 NOXA1 NPAS1 NPAS2 NPAS3 NPAT NPB NPC1 NPC2 NPDC1 NPEPL1 NPEPPS NPFFR1 NPHP3 NPHP4 NPHS1 NPHS2 NPIPB2 NPL NPLOC4 NPM1
NPM2 NPPA NPPB NPPC NPR1 NPR2 NPR3 NPRL3 NPSR1 NPTX1 NPTXR NPW NPY NPY1R NPY2R NPY5R NQO1 NQO2 NR0B2 NR1D1 NR1D2 NR1H2 NR1H3 NR1I2 NR2C1
NR2C2 NR2C2AP NR2E1 NR2E3 NR2F1 NR2F2 NR2F6 NR3C1 NR3C2 NR4A1 NR4A2 NR4A3 NR5A2 NR6A1 NRAP NRARP NRAS NRBF2 NRBP2 NRDC NRDE2 NREP NRF1 NRG1 NRG2
NRG3 NRG4 NRIP1 NRIP3 NRL NRM NRN1 NRN1L NRP1 NRP2 NRROS NRSN1 NRSN2 NRTN NRXN1 NRXN2 NRXN3 NSA2 NSD2 NSD3 NSFL1C NSG1 NSG2 NSL1 NSMAF
NSMCE1 NSMCE2 NSMCE3 NSMCE4A NSMF NSRP1 NSUN2 NSUN3 NSUN4 NSUN5 NSUN6 NSUN7 NT5C NT5C1A NT5C2 NT5C3A NT5DC1 NT5DC2 NT5DC3 NT5DC4 NT5E NT5M NTAN1 NTAQ1 NTF3
NTF4 NTHL1 NTM NTMT1 NTN1 NTN4 NTNG1 NTNG2 NTPCR NTRK1 NTRK2 NTRK3 NUAK1 NUAK2 NUB1 NUBP1 NUBPL NUCB1 NUCB2 NUCKS1 NUCLEOLIN NUDC NUDCD1 NUDCD2 NUDCD3
NUDT1 NUDT12 NUDT13 NUDT15 NUDT16 NUDT17 NUDT18 NUDT19 NUDT2 NUDT21 NUDT22 NUDT3 NUDT4 NUDT4B NUDT5 NUDT6 NUDT7 NUDT8 NUDT9 NUF2 NUFIP1 NUFIP2 NUGGC NUMA1 NUMB
NUMBL NUP107 NUP133 NUP153 NUP155 NUP160 NUP188 NUP205 NUP210 NUP210L NUP214 NUP37 NUP42 NUP43 NUP50 NUP54 NUP58 NUP85 NUP88 NUP93 NUP98 NUPR1 NUPR2 NUS1 NUSAP1
NUTF2 NUTM1 NVL NWD1 NWD2 NXN NXNL2 NXPE1 NXPE3 NXPH1 NXPH2 NXPH3 NXPH4 NXT1 NYAP1 NYX OAF OARD1 OAS1 OAS2 OAS3 OASL OAT OAZ1 OAZ3
OBI1 OBP2B OBSCN OBSCN-AS1 OBSL1 OCC1 OCEL1 OCIAD1 OCIAD2 OCLN OCRL OCSTAMP ODAD1 ODAD2 ODAD3 ODAD4 ODC1 ODF1 ODF2 ODF2L ODF4 ODR4 OFD1 OGA OGDH
OGDHL OGFOD1 OGFOD2 OGFOD3 OGFR OGFRL1 OGG1 OGT OIP5 OLA1 OLFM1 OLFM2 OLFML2A OLFML2B OLIG1 OLIG3 OMA1 ONECUT1 ONECUT3 OPA1 OPA3 OPALIN OPLAH OPN1SW OPN3
OPRD1 OPRK1 OPRL1 OPRM1 OPTN OR10AD1 OR10D3 OR10H1 OR13J1 OR1J4 OR2AG2 OR2AT4 OR2H1 OR2Z1 OR4D11 OR4K14 OR4K2 OR4S1 OR52R1 OR56A3 OR56A5 OR5B12 OR6B2 OR6J1 OR9A4
OR9I1 ORAI1 ORAI2 ORAI3 ORC2 ORC3 ORC4 ORC5 ORC6 ORMDL1 ORMDL2 ORMDL3 OS9 OSBP2 OSBPL10 OSBPL11 OSBPL1A OSBPL2 OSBPL3 OSBPL6 OSBPL7 OSBPL8 OSBPL9 OSCAR OSCP1
OSER1 OSGEP OSGEPL1 OSGIN1 OSGIN2 OSM OSMR OSR1 OSR2 OST4 OSTC OSTF1 OSTM1 OTOA OTOP1 OTOP2 OTOP3 OTP OTUB1 OTUB2 OTUD1 OTUD3 OTUD4 OTUD5 OTUD7A
OTUD7B OTULIN OTULINL OTX1 OTX2 OVCA2 OVOL1 OVOL2 OXA1L OXCT1 OXCT2 OXLD1 OXNAD1 OXR1 OXSM OXSR1 OXT OXTR P2RX1 P2RX2 P2RX3 P2RX4 P2RX5 P2RX6 P2RY1
P2RY10 P2RY11 P2RY12 P2RY2 P2RY6 P2RY8 P3H1 P3H2 P3H3 P3H4 P4HA1 P4HA2 P4HA3 P4HB P4HTM PA2G4 PAAF1 PAAT PABIR1 PABIR3 PABPC1 PABPC4 PABPN1 PACC1 PACS1
PACS2 PACSIN1 PACSIN2 PACSIN3 PADI2 PADI3 PAF1 PAFAH1B1 PAFAH1B2 PAFAH1B3 PAFAH2 PAG1 PAGR1 PAH PAICS PAIP1 PAIP2 PAIP2B PAK1 PAK1IP1 PAK2 PAK4 PAK6 PALB2 PALD1
PALM PALM2AKAP2 PALMD PALS1 PALS2 PAM PAM16 PAMR1 PAN2 PAN3 PANK1 PANK2 PANK3 PANK4 PANO1 PANX1 PANX3 PAOX PAPLN PAPOLA PAPOLB PAPOLG PAPPA PAPSS1 PAPSS2
PAQR4 PAQR7 PAQR8 PAQR9 PARD3 PARD3B PARD6A PARD6B PARK7 PARL PARM1 PARN PARP1 PARP10 PARP11 PARP14 PARP15 PARP16 PARP2 PARP3 PARP4 PARP6 PARP8 PARP9 PARPBP
PARS2 PARVA PARVB PARVG PASK PATJ PATL1 PATL2 PATZ1 PAWR PAX2 PAX5 PAX6 PAX7 PAX9 PAXBP1 PAXIP1 PBK PBLD PBRM1 PBX2 PBX3 PBXIP1 PC PCARE
PCBD2 PCBP1 PCBP2 PCBP3 PCBP4 PCCA PCCB PCDH1 PCDH10 PCDH15 PCDH17 PCDH18 PCDH19 PCDH7 PCDH8 PCDH9 PCDHA11 PCDHB1 PCDHB2 PCDHB3 PCDHGA10 PCDHGA11 PCDHGA12 PCDHGA8 PCDHGA9
PCDHGB6 PCDHGB7 PCDHGC3 PCED1A PCED1B PCF11 PCGF2 PCGF3 PCGF5 PCGF6 PCID2 PCIF1 PCK2 PCLAF PCLO PCM1 PCMT1 PCMTD1 PCNA PCNP PCNT PCNX1 PCNX2 PCNX3 PCNX4
PCOLCE PCOLCE2 PCP4 PCSK2 PCSK4 PCSK7 PCTP PCYOX1 PCYT1A PDAP1 PDCD1 PDCD10 PDCD11 PDCD1LG2 PDCD2 PDCD2L PDCD4 PDCD6 PDCD6IP PDCD7 PDCL2 PDCL3 PDE10A PDE11A PDE12
PDE1B PDE1C PDE2A PDE3A PDE3B PDE4A PDE4B PDE4C PDE4D PDE5A PDE6D PDE7A PDE8A PDE8B PDE9A PDF PDGFA PDGFB PDGFD PDGFRA PDGFRB PDGFRL PDHA1 PDHA2 PDHB
PDHX PDIA3 PDIA4 PDIA5 PDIK1L PDK1 PDK2 PDK3 PDLIM1 PDLIM2 PDLIM3 PDLIM5 PDLIM7 PDP1 PDP2 PDPK1 PDS5A PDS5B PDSS1 PDSS2 PDX1 PDXDC1 PDXK PDXP PDZD2
PDZD4 PDZD7 PDZD8 PDZD9 PDZK1 PDZRN3 PDZRN4 PEA15 PEAK1 PEAK3 PEAR1 PEBP1 PEBP4 PECAM1 PECR PEDS1 PEDS1-UBE2V1 PEF1 PEG10 PEG3 PELI1 PELI3 PELO PELP1 PEMT
PER1 PER2 PERP PES1 PET117 PEX1 PEX10 PEX11A PEX11B PEX11G PEX12 PEX13 PEX14 PEX16 PEX2 PEX26 PEX3 PEX39 PEX5 PEX5L PEX6 PEX7 PFAS PFDN1 PFDN2
PFDN4 PFDN6 PFKFB1 PFKFB2 PFKFB3 PFKL PFKM PFKP PFN1 PFN2 PFN3 PFN4 PGA3 PGA5 PGAM1 PGAM5 PGAP1 PGAP2 PGAP3 PGAP4 PGBD1 PGBD2 PGBD3 PGBD4 PGBD5
PGBDF PGCKA1 PGD PGF PGGHG PGGT1B PGK1 PGK2 PGLS PGLYRP2 PGLYRP4 PGM1 PGM2 PGM2L1 PGM3 PGPEP1 PGPEP1L PGR PGRMC2 PGS1 PHACTR1 PHACTR2 PHACTR3 PHACTR4 PHAF1
PHAX PHB1 PHB2 PHC1 PHC2 PHC3 PHETA1 PHF1 PHF11 PHF12 PHF13 PHF19 PHF2 PHF20 PHF21A PHF21B PHF23 PHF24 PHF3 PHF5A PHF6 PHF7 PHF8 PHGDH PHGR1
PHIP PHKA2 PHKB PHKG2 PHLDA1 PHLDA2 PHLDA3 PHLDB1 PHLDB2 PHLDB3 PHLPP1 PHOSPHO1 PHOSPHO2 PHOX2A PHOX2B PHPT1 PHRF1 PHTF1 PHTF2 PHYH PHYHD1 PHYHIPL PHYKPL PI16 PI4K2A
PI4K2B PI4KA PI4KB PIANP PIAS1 PIAS2 PIAS3 PIAS4 PIBF1 PICALM PICK1 PIERCE2 PIEZO1 PIEZO2 PIF1 PIGB PIGBOS1 PIGC PIGF PIGG PIGH PIGK PIGL PIGM PIGN
PIGO PIGP PIGQ PIGR PIGS PIGT PIGV PIGW PIGX PIGY PIGZ PIH1D1 PIH1D2 PIK3AP1 PIK3C2A PIK3C2B PIK3CA PIK3CB PIK3CD PIK3CG PIK3IP1 PIK3R1 PIK3R2 PIK3R3 PIK3R4
PIK3R5 PIK3R6 PIKFYVE PILRA PIM1 PIM2 PIM3 PIMREG PIN1 PIN4 PINLYP PINX1 PIP4K2A PIP4K2B PIP4K2C PIP4P1 PIP4P2 PIP5K1A PIP5K1B PIP5KL1 PIPOX PIR PISD PITHD1 PITPNA
PITPNB PITPNC1 PITPNM1 PITPNM2 PITPNM3 PITRM1 PITX1 PITX2 PITX3 PIWIL1 PIWIL2 PIWIL4 PJA1 PJA2 PJVK PKD1 PKD1L1 PKD1L2 PKD2 PKD2L2 PKDCC PKDREJ PKHD1L1 PKIA PKIB
PKIG PKM PKMYT1 PKN1 PKN2 PKN3 PKNOX1 PKNOX2 PKP1 PKP2 PKP3 PKP4 PLA1A PLA2G12A PLA2G15 PLA2G1B PLA2G2E PLA2G4C PLA2G4D PLA2G6 PLA2G7 PLA2R1 PLAA PLAAT1 PLAAT2
PLAAT4 PLAC8 PLAG1 PLAGL1 PLAGL2 PLAT PLAU PLAUR PLB1 PLBD2 PLCB2 PLCD1 PLCD3 PLCD4 PLCG1 PLCG2 PLCH1 PLCH2 PLCL1 PLCL2 PLCXD1 PLCXD2 PLD1 PLD2 PLD3
PLD4 PLD5 PLEC PLEK PLEK2 PLEKHA2 PLEKHA3 PLEKHA4 PLEKHA6 PLEKHA7 PLEKHA8 PLEKHB1 PLEKHB2 PLEKHD1 PLEKHF1 PLEKHF2 PLEKHG1 PLEKHG2 PLEKHG3 PLEKHG4 PLEKHG4B PLEKHG5 PLEKHG7 PLEKHH1 PLEKHH2
PLEKHH3 PLEKHJ1 PLEKHM1 PLEKHM3 PLEKHN1 PLEKHO1 PLEKHO2 PLGRKT PLIN3 PLIN4 PLIN5 PLK2 PLK3 PLK4 PLK5 PLLP PLOD1 PLOD3 PLP2 PLPBP PLPP1 PLPP3 PLPP4 PLPP5 PLPP6
PLPPR1 PLPPR3 PLPPR5 PLRG1 PLS1 PLS3 PLSCR1 PLSCR2 PLSCR3 PLSCR4 PLTP PLVAP PLXDC1 PLXNA2 PLXNA3 PLXNB2 PLXNB3 PLXNC1 PLXND1 PM20D1 PM20D2 PMAIP1 PMEL PMEPA1 PMF1
PMFBP1 PML PMM1 PMM2 PMP22 PMPCA PMPCB PMS1 PMS2 PMVK PNISR PNKD PNKP PNMA2 PNMA8A PNN PNO1 PNOC PNP PNPLA1 PNPLA4 PNPLA6 PNPLA7 PNPLA8 PNPO
PNPT1 PNRC1 PNRC2 POC1A POC1B POC5 PODN PODNL1 PODXL PODXL2 POFUT1 POFUT2 POFUT3 POFUT4 POGK POGLUT1 POGLUT2 POGLUT3 POGZ POLA1 POLA2 POLB POLD1 POLD2 POLD3
POLD4 POLDIP2 POLDIP3 POLE POLE2 POLE3 POLE4 POLG POLG2 POLH POLI POLK POLL POLM POLN POLR1A POLR1B POLR1C POLR1D POLR1E POLR1F POLR1G POLR2A POLR2B POLR2C
POLR2D POLR2E POLR2F POLR2G POLR2H POLR2I POLR2J2 POLR2J3 POLR2K POLR2L POLR2M POLR3A POLR3B POLR3C POLR3D POLR3E POLR3F POLR3G POLR3GL POLR3K POLRMT POM121 POM121C POM121L12 POM121L2
POMC POMGNT1 POMK POMP POMT1 POMT2 PON1 PON2 PON3 POP1 POP4 POP5 POP7 POPDC1 POPDC2 POPDC3 POR PORCN POT1 POTEC POTEH POU2AF1 POU2AF3 POU2F1 POU2F2
POU3F1 POU3F2 POU3F3 POU4F2 POU4F3 POU5F1 POU6F1 POU6F2 PPA2 PPAN PPARA PPARD PPARG PPARGC1A PPARGC1B PPAT PPCDC PPCS PPDPF PPDPFL PPEF1 PPFIA1 PPFIA2 PPFIA3 PPFIA4
PPFIBP1 PPFIBP2 PPHLN1 PPIA PPIB PPIC PPID PPIE PPIF PPIG PPIH PPIL1 PPIL2 PPIL3 PPIL4 PPIL6 PPIP5K2 PPL PPM1A PPM1B PPM1D PPM1E PPM1F PPM1G PPM1H
PPM1J PPM1K PPM1L PPM1M PPME1 PPOX PPP1CA PPP1CB PPP1CC PPP1R10 PPP1R11 PPP1R12A PPP1R12B PPP1R12C PPP1R13B PPP1R13L PPP1R14A PPP1R14B PPP1R14C PPP1R14D PPP1R15A PPP1R16A PPP1R16B PPP1R18 PPP1R1B
PPP1R2 PPP1R21 PPP1R26 PPP1R27 PPP1R35 PPP1R36 PPP1R37 PPP1R3B PPP1R3C PPP1R3D PPP1R3E PPP1R3G PPP1R7 PPP1R8 PPP1R9A PPP1R9B PPP2CA PPP2CB PPP2R1A PPP2R1B PPP2R2A PPP2R2B PPP2R2C PPP2R2D PPP2R3B
PPP2R3C PPP2R5A PPP2R5B PPP2R5C PPP2R5D PPP2R5E PPP3CA PPP3CB PPP3CC PPP3R1 PPP4C PPP4R1 PPP4R2 PPP4R3A PPP4R3B PPP4R4 PPP5C PPP5D1P PPP6C PPP6R1 PPP6R2 PPP6R3 PPRC1 PPT2 PPTC7
PPWD1 PQBP1 PRAC1 PRAC2 PRADC1 PRAF2 PRAG1 PRAM1 PRAME PRAP1 PRC1 PRCC PRCD PRCP PRDM1 PRDM10 PRDM12 PRDM13 PRDM14 PRDM15 PRDM16 PRDM2 PRDM4 PRDM5 PRDM6
PRDM8 PRDM9 PRDX1 PRDX2 PRDX3 PRDX4 PRDX5 PRDX6 PREB PRELID1 PRELID2 PRELID3A PREP PREPL PREX1 PRH1 PRICKLE1 PRICKLE2 PRICKLE4 PRIM1 PRIMA1 PRIMPOL PRKAA1 PRKAA2 PRKAB1
PRKAB2 PRKACA PRKACB PRKAG1 PRKAG2 PRKAG3 PRKAR1A PRKAR1B PRKAR2A PRKCA PRKCB PRKCD PRKCE PRKCH PRKCI PRKCSH PRKCZ PRKD1 PRKD2 PRKD3 PRKDC PRKG2 PRKN PRKRA PRKRIP1
PRLH PRLHR PRLR PRMT1 PRMT2 PRMT2IP PRMT3 PRMT5 PRMT6 PRMT7 PRMT9 PRND PRNP PRNT PROB1 PROC PROCA1 PROCR PRODH2 PROK2 PROKR1 PROKR2 PROM1 PROM2 PROP1
PRORP PROS1 PROSER1 PROSER2 PROSER3 PROX1 PRP4K PRPF18 PRPF19 PRPF3 PRPF31 PRPF38A PRPF38B PRPF39 PRPF4 PRPF40A PRPF40B PRPF6 PRPF8 PRPH PRPS1 PRPS2 PRPSAP1 PRPSAP2 PRR11
PRR12 PRR14 PRR14L PRR15 PRR16 PRR18 PRR19 PRR27 PRR29 PRR3 PRR33 PRR34 PRR35 PRR36 PRR4 PRR5 PRR5L PRR7 PRR9 PRRC1 PRRC2A PRRC2B PRRC2C PRRG2 PRRG4
PRRT1 PRRT1B PRRT2 PRRT3 PRRT4 PRRX1 PRRX2 PRSS12 PRSS22 PRSS23 PRSS27 PRSS3 PRSS35 PRSS42P PRSS51 PRSS55 PRSS57 PRSS8 PRTFDC1 PRTG PRUNE1 PRUNE2 PRXL2B PRXL2C PSAP
PSAT1 PSCA PSD PSD3 PSD4 PSEN1 PSENEN PSG1 PSG11 PSG2 PSG4 PSG5 PSG6 PSG7 PSG8 PSIP1 PSMA1 PSMA2 PSMA3 PSMA4 PSMA5 PSMA6 PSMA7 PSMA8 PSMB1
PSMB10 PSMB3 PSMB4 PSMB5 PSMB6 PSMB7 PSMB8 PSMB9 PSMC1 PSMC2 PSMC3 PSMC3IP PSMC4 PSMC5 PSMC6 PSMD1 PSMD10 PSMD11 PSMD12 PSMD13 PSMD14 PSMD2 PSMD3 PSMD4 PSMD5
PSMD6 PSMD7 PSMD8 PSMD9 PSME1 PSME2 PSME3 PSME3IP1 PSME4 PSMG1 PSMG2 PSMG3 PSMG4 PSORS1C1 PSORS1C2 PSPH PSRC1 PSTK PSTPIP1 PSTPIP2 PTAFR PTAR1 PTBP1 PTBP3 PTCD1
PTCD2 PTCD3 PTCH1 PTCH2 PTCHD1 PTCHD4 PTCRA PTDSS1 PTDSS2 PTEN PTER PTGDS PTGER4 PTGES PTGES2 PTGES3 PTGES3L PTGFRN PTGIR PTGR1 PTGR2 PTGR3 PTGS1 PTGS2 PTH1R
PTHLH PTK2 PTK2B PTK6 PTK7 PTMA PTMS PTOV1 PTP4A1 PTP4A2 PTP4A3 PTPA PTPDC1 PTPMT1 PTPN1 PTPN11 PTPN12 PTPN13 PTPN14 PTPN18 PTPN2 PTPN21 PTPN22 PTPN23 PTPN3
PTPN4 PTPN5 PTPN6 PTPN7 PTPN9 PTPRC PTPRCAP PTPRD PTPRE PTPRF PTPRG PTPRJ PTPRM PTPRN PTPRS PTPRT PTPRU PTPRZ1 PTRH2 PTRHD1 PTS PTTG1 PTTG1IP PUDP PUF60
PUM1 PUM2 PUM3 PURA PURB PURG PUS1 PUS10 PUS3 PUS7L PUSL1 PVALB PVRIG PWP1 PWWP2A PWWP3A PXDC1 PXDN PXDNL PXK PXMP2 PXMP4 PXN PXT1 PXYLP1
PYCARD PYCR2 PYCR3 PYDC1 PYGB PYGL PYGM PYGO1 PYGO2 PYM1 PYROXD1 PYROXD2 PYURF PYY QKI QNG1 QPCT QPCTL QPRT QRFP QRFPR QRICH1 QRSL1 QSER1 QSOX1
QTGAL QTMAN QTRT1 QTRT2 R3HCC1 R3HCC1L R3HDM1 R3HDM2 R3HDM4 RAB10 RAB11A RAB11B RAB11FIP1 RAB11FIP3 RAB11FIP4 RAB11FIP5 RAB12 RAB13 RAB14 RAB15 RAB17 RAB18 RAB19 RAB1A RAB20
RAB21 RAB22A RAB23 RAB24 RAB26 RAB27A RAB27B RAB28 RAB29 RAB2A RAB2B RAB30 RAB31 RAB33A RAB33B RAB34 RAB35 RAB36 RAB37 RAB38 RAB39A RAB39B RAB3A RAB3B RAB3C
RAB3D RAB3IL1 RAB40B RAB40C RAB42 RAB43 RAB4A RAB4B RAB5A RAB5B RAB5IF RAB6A RAB6B RAB6D RAB7A RAB7B RAB8A RAB8B RAB9A RABAC1 RABEP1 RABEP2 RABEPK RABGAP1 RABGAP1L
RABGEF1 RABGGTA RABGGTB RABIF RABL3 RABL6 RAC1 RAC2 RAC3 RACGAP1 RACK1 RAD1 RAD17 RAD21 RAD21L1 RAD23A RAD23B RAD50 RAD51 RAD51AP1 RAD51AP2 RAD51B RAD51C RAD52 RAD54B
RAD54L RAD54L2 RAD9A RAD9B RADX RAET1E RAET1G RAET1L RAF1 RAG1 RAG2 RAI1 RAI14 RALA RALB RALBP1 RALGAPA1 RALGAPA2 RALGAPB RALGDS RALGPS1 RALY RALYL RAMAC RAMP2
RAN RANBP1 RANBP10 RANBP17 RANBP2 RANBP3 RANBP6 RANBP9 RANGAP1 RANGRF RAP1B RAP1GAP RAP1GAP2 RAP1GDS1 RAP2A RAP2B RAP2C RAPGEF1 RAPGEF2 RAPGEF3 RAPGEF5 RAPGEF6 RAPGEFL1 RAPH1 RARA
RARB RARG RARRES2 RARS1 RARS2 RASA1 RASA2 RASA3 RASA4 RASAL1 RASAL2 RASAL3 RASD1 RASD2 RASEF RASGEF1B RASGRF1 RASGRF2 RASGRP1 RASGRP2 RASGRP3 RASGRP4 RASL10B RASL12 RASSF1
RASSF10 RASSF2 RASSF3 RASSF4 RASSF5 RAVER1 RAX RB1 RB1CC1 RBBP4 RBBP5 RBBP7 RBBP9 RBCK1 RBFA RBFOX2 RBFOX3 RBIS RBKS RBL1 RBL2 RBM10 RBM11 RBM12 RBM12B
RBM14 RBM15 RBM17 RBM18 RBM19 RBM20 RBM22 RBM23 RBM24 RBM25 RBM26 RBM27 RBM28 RBM33 RBM34 RBM38 RBM39 RBM4 RBM42 RBM43 RBM45 RBM47 RBM48 RBM4B RBM5
RBM6 RBM7 RBM8A RBMS1 RBMS2 RBMS3 RBMX RBMXL1 RBP1 RBP2 RBP5 RBP7 RBPJ RBPJL RBPMS RBPMS2 RBSN RBX1 RC3H1 RC3H2 RCAN1 RCAN2 RCBTB1 RCBTB2 RCC1
RCC1L RCC2 RCE1 RCHY1 RCL1 RCN1 RCN2 RCOR1 RCOR2 RCOR3 RCSD1 RDH10 RDH11 RDH12 RDH13 RDH14 RDH5 RDH8 RDM1 RDX REC8 RECK RECQL RECQL5 REEP1
REEP2 REEP3 REEP4 REEP5 REL RELA RELB RELCH RELL1 RELL2 RELN RELT REM1 REPIN1 REPS1 RER1 RERE RESF1 REST RET RETREG1 RETREG2 RETREG3 RETSAT REV1
REV3L REX1BD REXO1 REXO2 REXO4 REXO5 RFC1 RFC2 RFC3 RFC4 RFESD RFFL RFK RFLNA RFLNB RFNG RFT1 RFTN1 RFX1 RFX2 RFX3 RFX4 RFX5 RFX6 RFX7
RFX8 RFXANK RFXAP RGCC RGL1 RGL2 RGL3 RGL4 RGMA RGMB RGP1 RGPD8 RGS1 RGS10 RGS12 RGS14 RGS16 RGS17 RGS19 RGS2 RGS20 RGS22 RGS3 RGS5 RGS6
RGS7BP RGS9 RGS9BP RGSL1 RHBDD1 RHBDD2 RHBDF1 RHBDF2 RHBDL1 RHBDL3 RHBG RHCG RHEB RHEBL1 RHEX RHOA RHOB RHOBTB1 RHOBTB2 RHOBTB3 RHOC RHOD RHOF RHOG RHOH
RHOJ RHOQ RHOT1 RHOV RHPN1 RHPN2 RIBC1 RIBC2 RIC1 RIC3 RIC8A RIC8B RICTOR RIDA RIF1 RIGI RILP RILPL1 RILPL2 RIMBP3 RIMKLA RIMKLB RIMOC1 RIMS1 RIMS2
RIMS4 RIN1 RIN2 RIN3 RING1 RINL RINT1 RIOK1 RIOK2 RIOK3 RIOX1 RIPK1 RIPK2 RIPK3 RIPK4 RIPOR1 RIPOR2 RIPPLY2 RIPPLY3 RIT1 RITA1 RLF RLIG1 RLIM RLN2
RMC1 RMDN1 RMDN2 RMDN3 RMI1 RMI2 RMND1 RMND5B RMP64 RNASE10 RNASE11 RNASE13 RNASE4 RNASE6 RNASE9 RNASEH1 RNASEH2A RNASEH2B RNASEH2C RNASEK RNASEK-C17orf49 RNASEL RNASET2 RND1 RND2
RND3 RNF10 RNF103 RNF11 RNF113A RNF114 RNF115 RNF121 RNF122 RNF123 RNF125 RNF126 RNF13 RNF130 RNF135 RNF138 RNF139 RNF14 RNF141 RNF144B RNF145 RNF146 RNF149 RNF150 RNF151
RNF152 RNF157 RNF166 RNF167 RNF168 RNF169 RNF170 RNF175 RNF180 RNF181 RNF182 RNF185 RNF186 RNF187 RNF19A RNF19B RNF207 RNF208 RNF212 RNF212B RNF213 RNF214 RNF215 RNF216 RNF217
RNF220 RNF222 RNF223 RNF224 RNF225 RNF227 RNF25 RNF31 RNF32 RNF34 RNF38 RNF4 RNF40 RNF41 RNF43 RNF44 RNF5 RNF6 RNF8 RNFT1 RNFT2 RNGTT RNLS RNMT RNPC3
RNPEP RNPEPL1 RNPS1 RO60 ROBO3 ROBO4 ROCK1 ROCK2 ROGDI ROM1 ROMO1 ROPN1L ROR1 ROR2 RORA RORB RP1 RP9 RPA1 RPA2 RPA3 RPAIN RPAP1 RPAP2 RPAP3
RPE RPEL1 RPF1 RPF2 RPGR RPGRIP1 RPGRIP1L RPH3AL RPIA RPL10 RPL10A RPL11 RPL12 RPL13 RPL13A RPL15 RPL17 RPL17-C18orf32 RPL18 RPL19 RPL21 RPL22 RPL22L1 RPL23 RPL23A
RPL24 RPL26 RPL26L1 RPL27 RPL27A RPL28 RPL29 RPL3 RPL31 RPL32 RPL34 RPL35 RPL35A RPL36 RPL36A RPL36A-HNRNPH2 RPL36AL RPL37 RPL37A RPL38 RPL39 RPL3L RPL4 RPL41 RPL5
RPL6 RPL7 RPL7A RPL7L1 RPL8 RPL9 RPLP0 RPLP1 RPN1 RPN2 RPP14 RPP21 RPP25 RPP25L RPP38 RPP40 RPRD1A RPRD1B RPRD2 RPRM RPRML RPS10 RPS10-NUDT3 RPS11 RPS12
RPS13 RPS14 RPS15 RPS15A RPS16 RPS17 RPS18 RPS19 RPS19BP1 RPS2 RPS20 RPS21 RPS23 RPS24 RPS25 RPS26 RPS27 RPS27A RPS27L RPS28 RPS29 RPS3A RPS5 RPS6 RPS6KA1
RPS6KA2 RPS6KA3 RPS6KA4 RPS6KA5 RPS6KA6 RPS6KB1 RPS6KB2 RPS6KC1 RPS6KL1 RPS7 RPS9 RPSA RPTOR RPUSD1 RPUSD2 RPUSD3 RPUSD4 RRAD RRAGA RRAGB RRAGC RRAGD RRAS RRAS2 RRBP1
RREB1 RRM1 RRM2 RRM2B RRP1 RRP12 RRP15 RRP1B RRP36 RRP8 RRP9 RRS1 RSAD1 RSAD2 RSBN1 RSBN1L RSF1 RSKR RSL1D1 RSL24D1 RSPH1 RSPH14 RSPH3 RSPH6A RSPH9
RSPO2 RSPO3 RSPO4 RSPRY1 RSRC1 RSRC2 RSRP1 RSU1 RTBDN RTCA RTEL1-TNFRSF6B RTF2 RTKN RTKN2 RTL10 RTL3 RTL5 RTL8B RTN1 RTN2 RTN3 RTN4 RTN4IP1 RTN4R RTN4RL1
RTN4RL2 RTP1 RTP3 RTP4 RTP5 RTRAF RTTN RUBCN RUBCNL RUFY1 RUFY2 RUFY3 RUFY4 RUMY1 RUMY2 RUNDC1 RUNDC3A RUNDC3B RUNX1 RUNX1T1 RUNX2 RUNX3 RUSC1 RUSC2 RUVBL1
RUVBL2 RWDD1 RWDD2A RWDD2B RWDD3 RWDD4 RXFP1 RXFP3 RXFP4 RXRA RXRB RXRG RXYLT1 RYBP RYR1 RYR2 RYR3 S100A1 S100A10 S100A11 S100A12 S100A13 S100A14 S100A16 S100A2
S100A3 S100A4 S100A5 S100A6 S100A7A S100A9 S100B S100PBP S100Z S1PR1 S1PR2 S1PR4 S1PR5 SAA1 SAA2 SAA2-SAA4 SAAL1 SAC3D1 SACK1A SACK1B SACK1D SACK1E SACK1G SACM1L SAE1
SAFB SAFB2 SALL1 SALL2 SALL3 SAMD10 SAMD11 SAMD12 SAMD13 SAMD14 SAMD3 SAMD4A SAMD4B SAMD5 SAMD9 SAMM50 SAMSN1 SAMTOR SANBR SAP130 SAP18 SAP30 SAP30BP SAP30L SAPCD1
SAPCD2 SAR1A SAR1B SARAF SARDH SARM1 SARNP SARS1 SARS2 SART1 SART3 SASH3 SASS6 SAT1 SAT2 SATB2 SATL1 SAV1 SAXO1 SAXO2 SAXO5 SAXO6 SAYSD1 SBDS SBF2
SBK1 SBK3 SBNO1 SBNO2 SBSN SBSPON SC5D SCAF1 SCAF11 SCAF4 SCAF8 SCAI SCAMP1 SCAMP2 SCAMP3 SCAMP4 SCAMP5 SCAND3 SCAP SCAPER SCARB1 SCARB2 SCARF1 SCARF2 SCCPDH
SCD SCD5 SCFD1 SCFD2 SCG3 SCG5 SCGB1A1 SCGB1D2 SCGB2B2 SCGB3A1 SCHIP1 SCIMP SCIN SCLT1 SCLY SCMH1 SCML2 SCML4 SCN1B SCN4B SCN5A SCN8A SCNM1 SCNN1B SCNN1G
SCO2 SCP2 SCP2D1 SCRIB SCRN1 SCRN2 SCRN3 SCRT1 SCRT2 SCT SCUBE1 SCUBE2 SCUBE3 SCYGR10 SCYL1 SCYL2 SCYL3 SDAD1 SDC1 SDC2 SDC3 SDC4 SDCBP SDCBP2 SDCCAG8
SDE2 SDF2 SDF2L1 SDHA SDHAF1 SDHAF2 SDHAF4 SDHB SDHC SDHD SDK1 SDK2 SDR16C5 SDR39U1 SDR42E1 SDR9C7 SDS SDSL SEC11A SEC13 SEC14L1 SEC14L2 SEC14L3 SEC14L5 SEC16A
SEC16B SEC22A SEC22B SEC22C SEC23A SEC23B SEC23IP SEC24A SEC24B SEC24C SEC31A SEC31B SEC61A1 SEC61A2 SEC61B SEC61G SEC62 SEC63 SECISBP2 SECISBP2L SECTM1 SEH1L SEL1L SEL1L3 SELE
SELENBP1 SELENOF SELENOH SELENOI SELENOK SELENON SELENOO SELENOP SELENOS SELENOT SELENOV SELENOW SELL SELPLG SEM1 SEMA3A SEMA3B SEMA3C SEMA3E SEMA4A SEMA4B SEMA4C SEMA4D SEMA4G SEMA5A
SEMA5B SEMA6A SEMA6C SEMA6D SEMA7A SENP1 SENP3 SENP3-EIF4A1 SENP5 SENP7 SEPHS1 SEPSECS SEPTIN1 SEPTIN10 SEPTIN11 SEPTIN2 SEPTIN3 SEPTIN5 SEPTIN6 SEPTIN7 SEPTIN8 SEPTIN9 SERAC1 SERBP1 SERF2
SERGEF SERHL2 SERINC1 SERINC2 SERINC3 SERINC4 SERINC5 SERP1 SERPINA1 SERPINA10 SERPINA4 SERPINA5 SERPINB2 SERPINB8 SERPINB9 SERPIND1 SERPINE1 SERPINE2 SERPINF1 SERPING1 SERPINH1 SERPINI1 SERTAD1 SERTAD2 SERTAD4
SESN1 SESN2 SESN3 SESTD1 SET SETBP1 SETD1A SETD1B SETD2 SETD3 SETD5 SETD6 SETD7 SETD9 SETDB1 SETDB2 SETMAR SETX SEZ6L SEZ6L2 SF1 SF3A1 SF3A2 SF3A3 SF3B1
SF3B2 SF3B3 SF3B4 SF3B5 SF3B6 SFI1 SFMBT1 SFMBT2 SFN SFPQ SFR1 SFRP1 SFRP2 SFSWAP SFT2D1 SFT2D2 SFT2D3 SFTA2 SFTA3 SFTPB SFTPC SFXN1 SFXN2 SFXN3 SFXN4
SFXN5 SGCA SGCB SGCE SGF29 SGIP1 SGK1 SGK3 SGMS1 SGMS2 SGO1 SGO2 SGPL1 SGPP1 SGPP2 SGSH SGSM2 SGSM3 SGTA SGTB SH2B1 SH2B2 SH2B3 SH2D1B SH2D2A
SH2D3A SH2D3C SH2D4A SH2D4B SH2D5 SH2D6 SH2D7 SH3BGR SH3BGRL2 SH3BGRL3 SH3BP1 SH3BP2 SH3BP4 SH3BP5 SH3BP5L SH3D19 SH3GL1 SH3GL2 SH3GL3 SH3GLB1 SH3KBP1 SH3PXD2B SH3RF1 SH3RF2 SH3RF3
SH3TC1 SH3TC2 SH3YL1 SHANK1 SHANK2 SHANK3 SHARPIN SHB SHBG SHC1 SHC2 SHC3 SHC4 SHCBP1L SHD SHE SHF SHFL SHH SHISA2 SHISA3 SHISA4 SHISA5 SHISA8 SHISAL2A
SHISAL2B SHKBP1 SHLD1 SHLD2 SHLD3 SHMT1 SHMT2 SHOC2 SHOX SHOX2 SHPK SHQ1 SHROOM1 SHROOM2 SHROOM3 SHTN1 SIAH1 SIAH2 SIAH3 SIDT1 SIDT2 SIGIRR SIGLEC10 SIGLEC11 SIGLEC14
SIGLEC15 SIGLEC5 SIGLEC6 SIGLEC8 SIGMAR1 SIK2 SIK3 SIKE1 SIL1 SIM1 SIM2 SIN3A SINHCAF SIPA1 SIPA1L1 SIPA1L2 SIPA1L3 SIRAL1 SIRAL2 SIRPA SIRPB1 SIRPB2 SIRPG SIRT1 SIRT2
SIRT5 SIRT6 SIRT7 SIT1 SIVA1 SIX2 SIX3 SIX4 SIX5 SKA1 SKA2 SKA3 SKAP1 SKAP2 SKI SKIC2 SKIC3 SKIC8 SKIDA1 SKIL SKOR1 SKOR2 SKP1 SKP2 SLA2
